feeding behavior
Macaca mulatta, Gene Ontology annotations

Behavior associated with the intake of food.

Identifier: GO:0007631
Synonyms: behavioral response to food; behavioural response to food; feeding behaviour
Parent terms: is a behavior
Child terms with annotated genes: adult feeding behavior (5); eating behavior (6); drinking behavior (3)
Aspect: biological process
Evidence codes: IBA biological aspect of ancestor; IEA electronic annotation

Genes annotated directly (1):
- NPW (neuropeptide W): involved in, IBA; IEA

Genes annotated directly: involved in, IEA (6):
HCRT, HCRTR1, HCRTR2, HTR2C, PMCH, STRA6

Genes annotated directly: involved in, IBA (5):
NPB NPY PPY PRLH PYY

Further genes annotated to more specific terms (12):
- ACE2 (angiotensin converting enzyme 2)
- AGRP (agouti related neuropeptide)
- BSX (brain specific homeobox)
- CARTPT (CART prepropeptide)
- CNTN2 (contactin 2)
- EN1 (engrailed homeobox 1)
- GDF15 (growth differentiation factor 15)
- GFRAL (GDNF family receptor alpha like)
- GHSR (growth hormone secretagogue receptor)
- GUCA2B (guanylate cyclase activator 2B)
- LEP (leptin)
- TMEM63B (transmembrane protein 63B)
